Organism: Homo sapiens
Source: Harmonizome dataset CCLE Cell Line Gene Expression Profiles
Set type: cell line
Association: gene-cell line associations by differential expression of gene across cell lines
Measurement: gene expression by microarray

High expression (496):
RNF148, TMPRSS13, SPMIP8, FLVCR2, HCAR1, STRN3, TMEM156, EPHX3, TMX1, SCN2B, GPR37, DMAC2L, SCEL, STK40, SLC45A4, SEC23A, DTD2, FBXO33, MPZL2, G2E3, FRMD6-AS1, PRORP, BAZ1A, FAM177A1, DNAAF2,
RPGRIP1, MBD2, SLCO2A1, OBP2A, RPH3AL, MBIP, LRR1, EAPP, XKRX, VPS33A, SRP54, ZNF189, B4GALNT3, RNF181, CGN, DNTTIP1, C14orf119, ZNF707, NCOR2, GEMIN2, ATG16L1, AP4S1, CCNY, SUOX, FAM222B,
NRAS, NTSR2, SLC46A2, ARF6, NKX2-8, POLE2, SAV1, CT83, SNX6, MSMB, ATG13, PPP2R3C, WFDC3, TMEM125, FLJ32790, PHC2, KCNK13, FHIP1A, ZDHHC18, ADGRF5, ACP2, SRPX2, RNF19B, SCFD1, PITPNC1,
STXBP4, FBXO39, ZSWIM3, LOC100506504, CSDE1, MOGS, PSMA6, ATP11A, LOC400692, SERPIND1, TMEM213, CNGA3, CXCR6, APLN, RLN2, SPRING1, NLRP12, MNMIP1, HIPK1, FAXDC2, CXCR1, BCAS2, ACOXL, MINDY1, AP1B1,
KLHDC2, L2HGDH, BRMS1L, FAM227B, B3GNT6, GAREM2, FOXB1, PAX9, MGAT2, SPRED2, USB1, LOC541472, LOC375196, TRIM33, LTBR, PDE4B, PEX13, AGO2, ABR, CHRNA9, VSIG1, SCN4A, CYB561D1, POMC, ITGAV,
MBNL1, SIKE1, TSACC, LOC154872, KREMEN1, CBR3-AS1, GIPC3, LINC00112, SFTPB, IL17RD, FGF6, HIP1, PLEKHG2, TRAV27, LINC01816, NHSL3, ST3GAL5, DCLRE1B, AKIRIN1, EMID1, SYTL4, LIN28A, BMPER, TMEM54, ARCN1,
LPIN2, SYT2, CFL2, TCTN2, COMMD5, BRDT, SCYL1, CACNA1I, GORASP2, CXCL17, LIPH, MYOM1, PLAUR, GABBR2, TFAP2D, INPP5K, RALGAPA1, PDK4, SFTA3, CYP1A2, MROH1, GALNT8, RFPL3, KCNMB4, ADCY9,
TEX38, ADCY3, C2orf81, C3orf36, NKX2-1-AS1, SNRNP200, SLC2A3, TEX56P, EPAS1, SPRY1, LRP5, BPIFB2, FNDC5, GUCY2D, TDRD10, CDC50A, DPPA4, HEATR5A, CEACAM19, ZG16, SOS2, ESYT3, UBE4A, POLB, SACK1H,
TTLL11, CTDSP2, NGEF, PTGS2, ARAP1, NRK, GOLM1, SEMA4C, ACHE, PAEP, GKN2, ATN1, RNF214, TMEM25, ANKRD30BL, HSF1, CDC42BPG, FAM228A, C1orf210, STK31, DUSP6, BEAN1, SNX30, RAD23A, SAA3P,
ZNF408, DSCAML1, NFKBIA, BAIAP2L1, LPCAT1, ETV5, TREM1, PLAT, SACK1A, TOMM40L, RILP, PRPF40B, ATP12A, UBXN2A, OR5I1, DNMT3A, SPTSSA, MRPS2, LEPR, AMBRA1, TEX261, MRPL50, GTF3C2, TMEM135, GDPD5,
CALY, KCTD21, TP53I3, PPP2R2D, FZD9, LHFPL1, PCP4L1, ECHDC3, LOC286114, CTPS1, PCDHGA9, SLC22A14, LOC100128840, WIF1, RBMS2, AHCYL2, DRC12, COCH, IKZF4, PLA2G7, NUBPL, SIGLEC6, OST4, MCF2, LGMN,
ANKRD34A, CXorf58, CCDC92, SHE, ZAR1, LRP10, MFSD2A, AWAT1, ABHD17C, CDK2AP2, EPHA4, SHPK, CFAP74, RLN1, PMM2, TEX101, SNIP1, LARGE2, ARFGAP2, HECTD1, PUF60, FLJ40288, PLA2G4A, GFRA3, SGSM1,
SPATA31H1, PPM1G, OGFOD2, CAPN6, HPCAL4, PSG3, SHISA2, MAF1, AACS, DIABLO, GPR31, CHD8, KBTBD3, ATG4A, FOXC1, CAP1, DMAC2, TSLIG1, C5orf58, SESN3, FAM221B, BMF, KRT78, SLC35D4, PON3,
PPP1R3B, APOF, ST6GALNAC1, HYOU1, NOSTRIN, ODAD3, PHACTR3, SPTSSB, NKX2-1, SFTPA2, GSK3A, ERP27, H1-0, B3GNT7, HPSE2, NXN, ICAM1, SLC60A1, ACOX1, PPP1R1C, KCNG2, EPHB4, PPM1N, HECTD3, ARL5B,
CDSN, MAGI3, STK32A, PTPRE, RASL10A, RAI1, EML4, PRKCH, SMG5, PLEKHG3, MARK4, PFN4, KHNYN, CHFR, ISM1, TMEM186, PDE6A, RGL1, MMP17, ZDHHC19, TMEM150A, FSTL4, YIPF3, CHRNA1, MED8,
TSPAN6, KLHL5, MAGEA8, ZFP42, GRAMD1A, BARX1, GEMIN7, XTBD1, UCN3, MRPL33, NEMF, SPIRE1, AQP5, TRAPPC3, TMPRSS11E, DPY30, PDIA6, TMEM234, TSPAN9, RNF26, MEAF6, ZPR1, PDE7B, CAMK2A, PGAM5,
C3orf52, UVRAG, MRPL52, CIAO1, HPN, CIT, ADRB1, CEACAM6, LTBP3, SELENOI, CTNS, FOXK2, SLC5A5, MMP21, DHX37, ENPEP, RASGEF1A, WDR49, ITIH5, LOC100271832, LOC284578, SPTB, MAGEL2, EEF1D, MMACHC,
METTL22, NODAL, LY6S-AS1, DNAI1, LOC728819, PLN, PYM1, HARBI1, BCR, PACSIN3, B4GALT2, FAM120AOS, KLHDC8A, OTULINL, LMAN1L, BMX, PNLIPRP1, HMGB3P1, MIXL1, HDGF, HMGA2, KRTAP10-11, PABPC4, ORAI1, RHOF,
EPHA8, SLC30A6, TCEANC2, USP39, BCL9L, MLXIP, DMP1, AP4B1, MRPL1, ARHGAP5, SUSD5, NFYC, C16orf89, PTPRJ, CCNJL, CD160, ECE1, PLXND1, GFAP, ADGRF1, NRP1, YRDC, EIF3I, LRATD2, MSI2,
PNN, TXNDC17, MLX, NET1, TMEM92, FOCAD, SLC35F2, KIR2DS4, LINC00311, TNNI3, FOXJ1, ARHGEF25, SIPA1L1, SLC38A12, HOPX, OSTCP1, FILIP1, TDRD1, RNF133, TECPR1, HMGB3

Low expression (405):
MTIF3, TRAPPC8, PSMC2, SSX2IP, ICE2, SEC63, SRSF6, SREK1IP1, RAD50, NFATC2IP, AIMP1, EEF1A1, FAT3, RLIG1, ZNF37BP, SAP18, BCLAF1, MDM4, EIF2S1, PPIL3, ZC3H14, CRBN, FKBP15, C15orf40, MTR,
IGIP, EIF1AX, USP45, LINC00597, FKTN, PURA, PNISR, CLINT1, MTMR9, TDRD3, LOC100506548, KDM4B, SMG1, AFG3L1P, CYLD, RPRD1A, SENP6, PHIP, PRPF40A, GALNT1, RBBP6, RPUSD4, ATXN10, CAPN14, RNF6,
NUDT21, FTL, ZNF292, LANCL1, GJA5, IFT88, THUMPD1, USPL1, CSAD, GTF2F1, STX16, RBM4, NUDT2, MTREX, THG1L, ZBTB11, TBC1D15, PPWD1, MOGAT3, MCAT, SLC35B4, CFDP1, SREK1, SLTM, ZZZ3,
RBM18, EEA1, RBM39, NAPB, LINS1, C1GALT1, ATG12, CEP83, PSMA2, GPBP1, FHIP2A, ITGB3BP, WASF1, TNRC6A, DCUN1D4, KDSR, LRRC58, LYRM7, DTWD1, FAM13B, SCAF11, LYSMD2, DUSP22, USP8, DPP8,
HDDC2, NAE1, ELP3, WHAMM, STK4, ASCC3, NUP50, MIB1, ALMS1, TOMM20, FBXW2, RANBP10, NAP1L1, DELE1, CFAP161, AARS1, CPNE1, MIR17HG, RPL15, HNRNPA3, SPG11, ZCRB1, DMXL2, PANX1, CBR4,
TRPM7, SETX, AMY2B, C18ORF21, AGGF1, RCBTB1, ZRANB2, MAP3K20-AS1, ZBTB43, ZNF271P, LIPA, TMX3, CMTR1, SAMM50, MAP3K4, IFT38, FYRD1, CDK10, IZUMO1, METTL14, TSHZ1, MTMR10, TIMM21, VPS36, KEAP1,
BOD1L1, C16orf95, BBS4, REV3L, UPF3A, TYK2, MICU2, EBLN2, ZDHHC17, MAP4K4, HNRNPU, OSBPL8, CCNL2, PRDM10, CASP8AP2, TASOR, CRIPAK, PCCA, REV1, PCED1A, SRSF11, RAB3GAP2, POLK, ATP11B, WRN,
RO60, NSMCE3, MAP3K20, EFCAB11, PTAR1, WDR41, PLEKHA2, MED4, ZMYM5, SACS, COA5, SMU1, TRMT11, OSBPL3, SLC35A1, NDUFA7, STXBP5, WASHC4, SPZ1, BDP1, LTV1, RNF8, BLOC1S6, PCNP, MATR3,
SNORA25, DNAJC24, CCNT2, RRAGB, HMGN3, IREB2, QTRT1, COPS2, SHPRH, TENT2, HSD17B4, METTL15, MCUR1, SAYSD1, NKTR, PSMD7, LOC100288637, LMO4, EFCAB7, CUL1, PTP4A2, NSRP1, FAN1, EIF4A2, WASHC3,
DBT, PANK1, TMEM161B, MORF4L1, NOL8, MEF2A, UBXN4, GTF2H5, NFYB, SCLT1, KLF13, RNASEH2B, SUGP2, RPL36, CBFB, RIF1, CLK4, RTL3, PHKB, PRSS27, ZNF562, PDS5B, RPL13, EIF2S2, RANBP3,
ANGEL2, EXOC1, TARDBP, MTMR6, PARN, ERAP1, SNW1, RCAN1, CPAP, PIGN, VPS13C, SKP1, TEX30, BTAF1, RRN3, STK38L, CHD1, PI4K2B, SUMO1, SKIC3, POMP, CEP63, PWWP2A, SELENOO, ANKRD11,
GCM1, BBS2, DELEC1, LOC100507311, USP47, LOC100131564, INAFM1, VPS35, MYSM1, NEDD4, CDC73, HSBP1, CSNK2A2, LHX8, SEC24B-AS1, TEX9, RPL28, TSC1, ESD, RTRAF, MBD3, RNF138, HNRNPDL, MAGEB18, TMF1,
LOC440434, CCNL1, PRRT1, RIC8B, PSMD14, ATP10D, LUC7L3, ZNF766, RPS11, SRSF3, SEPSECS, SMC1A, ZBTB44, PAN3, NEK1, CWC27, GOLGB1, ARB2A, SPG7, PNKP, CSTF3, TRMT13, LOC286437, BTBD1, POLI,
HMG20B, VPS4B, TNKS, TLK2, SMCR5, ESF1, CHAMP1, LINC00515, XRN1, NARS1, CMKLR2, CHCHD6, PSMA5, NPY2R, OPA1, ETAA1, RPL22, RWDD1, RCBTB2, SMARCE1, PALB2, TRAPPC13, SMARCA2, ZBTB20, ITPR2,
ZNF24, ZNF480, TMEM86B, DNER, ZNF280D, NAA16, SLC13A1, UBE3A, CIMAP1B, DDOST, PUS3, ABHD14B, TDP2, LARP7, DTHD1, CEP162, GTF2A2, AK9, SIRT5, CDK8, XPA, ABHD18, LARS1, ZNF557, CCDC150,
RNF114, BUB3, USP9X, SNX2, MSANTD2, PIBF1, RNPC3, MINAR1, ST18, UBXN8, TTF1, GGH, DEFA5, DCUN1D2, ZNF654, UIMC1, ALG5, PSME3IP1, FTO, MAP3K2, MZF1, KCNH6, ZFX, RBM25, SMAD5,
MFSD12, TACC1, AASDH, LOC100507557, SIRT1

Gene list: HCC1195
